microRNA set: regulation of cell-cell adhesion (GO:0022407)
Species: Mus musculus
Database: miEAA, GO Annotations indirect mature

microRNAs (57):
- mmu-let-7b-5p
- mmu-miR-129-5p
- mmu-miR-142a-5p
- mmu-miR-145a-5p
- mmu-miR-149-5p
- mmu-miR-17-5p
- mmu-miR-190a-5p
- mmu-miR-1970
- mmu-miR-19b-3p
- mmu-miR-1b-5p
- mmu-miR-204-5p
- mmu-miR-211-5p
- mmu-miR-26a-5p
- mmu-miR-26b-5p
- mmu-miR-297b-3p
- mmu-miR-301b-3p
- mmu-miR-3064-5p
- mmu-miR-3085-3p
- mmu-miR-326-3p
- mmu-miR-330-5p
- mmu-miR-335-3p
- mmu-miR-340-5p
- mmu-miR-362-5p
- mmu-miR-377-3p
- mmu-miR-425-5p
- mmu-miR-449a-5p
- mmu-miR-452-3p
- mmu-miR-466a-3p
- mmu-miR-466b-3p
- mmu-miR-466c-3p
- mmu-miR-466d-3p
- mmu-miR-466d-5p
- mmu-miR-466e-3p
- mmu-miR-466i-5p
- mmu-miR-466k
- mmu-miR-466l-5p
- mmu-miR-466m-3p
- mmu-miR-466o-3p
- mmu-miR-466p-3p
- mmu-miR-467g
- mmu-miR-5098
- mmu-miR-5101
- mmu-miR-541-5p
- mmu-miR-543-3p
- mmu-miR-590-3p
- mmu-miR-599
- mmu-miR-668-3p
- mmu-miR-669b-5p
- mmu-miR-694
- mmu-miR-743a-3p
- mmu-miR-743b-3p
- mmu-miR-744-5p
- mmu-miR-760-3p
- mmu-miR-762
- mmu-miR-7b-5p
- mmu-miR-875-3p
- mmu-miR-9-5p
